# oxidized purine DNA binding

Organism: Schizosaccharomyces pombe
Source: Gene Ontology annotations
Aspect: molecular function
Evidence codes: IBA biological aspect of ancestor; IDA direct assay

Binding to a DNA region containing an oxidized purine residue.

Genes annotated directly (1):
- myh1 (DNA adenine glycosylase Myh1): enables, IDA PMID:11805113; IBA

Identifier: GO:0032357
Synonyms: oxidised purine DNA binding; oxidized purine base DNA binding; oxidized purine nucleobase DNA binding
Parent terms: is a oxidized DNA binding
